ZNF142 (zinc finger protein 142)
Homo sapiens, ChEA3 tissue library, ovary

Content: genes co-expressed with the factor in samples of this tissue

Co-expressed genes (300):
PRR12, PTPN23, NCOR2, TBC1D16, CASKIN2, SETD1B, WIZ, NFIC, SYNGAP1, HCFC1, ING5, SETD1A, RERE, RAB11B, KMT2B, BTBD2, TSC2, NEURL4, BCL9L, ARHGEF17, INTS1, B4GALNT4, SRCAP, PKD1P6, IDUA,
MED16, AHDC1, CHERP, NUMA1, EP400, RNF26, OGFOD3, RBM14, MZF1, DVL3, BRD4, ZBTB12, DENND4B, TTYH3, DAB2IP, RPTOR, CASTOR2, ASPNAT, WRAP73, CRAMP1, ATP13A1, KMT2D, RAI1, TBCD, DMWD,
PKD1P1, WFS1, FBN3, RAB40C, ZMIZ1, RP11-1212A22.1, FGFRL1, MIB2, PIGQ, TLE5, MARK4, ZNF598, WDR6, WDR24, TCF7L1, USP17L13, SCAP, UVSSA, ULK1, EFS, CLIP3, CDC5L, SLC22A23, LRPAP1, UBAP2L,
DNAAF5, TNRC6C, FAAP100, ERF, ZNF497, ARID1A, RBM10, ZNF324, RFX1, NT5DC2, RP11-235E17.2, NOTCH3, SKI, ATN1, SOX12, TRAPPC12, ALG1L6P, BAIAP3, CNNM3, KANSL1, CIZ1, TMEM201, NPHP4, SGSH, BGN,
PLXND1, AP2A2, MAGEL2, E4F1, XAB2, ZDHHC8, FUS, CBX2, CANT1, PDGFRB, DHX34, TNRC18, MICALL2, MEX3A, KCNJ12, PHRF1, ABCA2, ZNF687, ZNF853, PCNX3, LZTR1, TELO2, HDAC5, GTF3C1, PKN1,
PRPF40B, RP11-567M21.3, NELFB, MAU2, FZR1, FASN, GAA, SLC12A7, ZNF703, EXOC3, ABHD16B, C1orf159, PLXNA1, CAD, FOXO3B, SPHK2, LDB1, FBXL14, RIN3, CHPF, CHTF18, SPSB3, CTC1, ENGASE, ZC3H4,
AKT1, SNRNP200, TMEM94, RNPEPL1, TP53TG5, ZBTB17, RTEL1-TNFRSF6B, RNF44, GLIS2, EXD3, CRTC1, PCGF2, PHF8, JMJD4, MED26, CTBP1, LLGL1, AC006427.2, GFOD3P, MAPK8IP3, RARA, NISCH, ANKS1A, CLDN5, ZMIZ2,
MAP1S, CEP131, GTPBP6, ZSWIM9, EHMT1, PROSER3, INPP5E, COL6A2, SIX5, FAM53B, CTDSP1, TCF3, SCARF2, AKAP8L, RP11-114H7.1, FAM171A2, CAPN10, FKBP8, AGAP1, ADGRA2, PPP1R37, IP6K1, NAA60, KDM4B, NANOGP1,
DMAC2, TMEM127, GPR137, PLXNB1, PRRC2B, RASSF10, CHAD, GPR153, TCEA2, TGFBRAP1, BRAT1, VPS18, PASK, KLHL26, MOB2, FBXL19, EFEMP2, SEMA3G, NTN3, LONP1, VPS51, FOXP4, MCM2, VASN, CSNK1D,
ARMC5, RP4-740C4.5, CCDC40, ADAMTS10, CCDC71, ACACB, CTD-2192J16.24, PTPRS, EIF4A1P1, UBE2O, FOXK1, UBQLN4, CD248, MED24, IFT140, AC007192.4, REXO1, CICP14, TTC28, ZNF786, ZNF764, MLXIP, TPPP, POM121, TNK2,
BAZ2A, MYO9B, MINK1, ZNF618, CD276, FOXO4, MGRN1, ABCC1, ALPL, RP11-425L10.1, TMEM259, CSK, DDX54, LRRTM1, FZD2, CCDC85C, CDC42BPB, PHC1P1, INCENP, GSE1, LAMB2, EHMT2, RTN4R, ABHD8, AC012358.4,
ATG9A, TUBB4A, UPF1, MLLT1, LIMS2, CTXN1, ADGRL1, AP000351.3, CRIPAK, KLHL25, AKAP17A, SEC16A, LRP5, FAM124B, SPEN, ZSCAN25, DGKZ, GTF2F1, SRRM2, CRMP1, CCDC78, CCDC17, CYP26B1, DLG5, NOTCH1
